Organism: Homo sapiens
Source: Harmonizome dataset GO Biological Process Annotations
Set type: biological process
Association: gene-biological process associations from curated gene annotations
Measurement: association by literature curation

Genes (20):
- AANAT (aralkylamine N-acetyltransferase)
- AGMAT (agmatinase (putative))
- AMD1 (adenosylmethionine decarboxylase 1)
- ASMT (acetylserotonin O-methyltransferase)
- AZIN1 (antizyme inhibitor 1)
- AZIN2 (antizyme inhibitor 2)
- DDC (dopa decarboxylase)
- HDC (histidine decarboxylase)
- OAZ1 (ornithine decarboxylase antizyme 1)
- OAZ2 (ornithine decarboxylase antizyme 2)
- OAZ3 (ornithine decarboxylase antizyme 3)
- ODC1 (ornithine decarboxylase 1)
- PAOX (polyamine oxidase)
- PRG3 (proteoglycan 3, pro eosinophil major basic protein 2)
- SAT1 (spermidine/spermine N1-acetyltransferase 1)
- SMOX (spermine oxidase)
- SMS (spermine synthase)
- SRM (spermidine synthase)
- TPH1 (tryptophan hydroxylase 1)
- TPH2 (tryptophan hydroxylase 2)

Gene list: cellular biogenic amine biosynthetic process
The chemical reactions and pathways occurring at the level of individual cells resulting in the formation of any of a group of naturally occurring, biologically active amines, such as norepinephrine, histamine, and serotonin, many of which act as neurotransmitters. (Gene Ontology, GO_0042401)
Link: http://amigo.geneontology.org/amigo/term/GO:0042401
